# abnormal plasmablast number

Organism: Mus musculus
Source: Mouse Genome Informatics, Mammalian Phenotype annotations of single-gene genotypes

anomaly in the number of an activated mature (naive or memory) B cell that is secreting immunoglobulin, typified by being CD27-positive, CD38-positive, CD138-negative

Genes whose perturbation gives this phenotype (1):
- Gm40600 (predicted gene, 40600): Gm40600<em1Cya>/Gm40600<em1Cya> PMID:33987830

Identifier: MP:0013940
Parent terms: is a abnormal plasmablast morphology
